Gene set: NMU
Species: Homo sapiens
Database: Enrichr library BioPlex 2017
Set type: proteins that physically interact with the named protein or belong to its complex
Resource: http://bioplex.hms.harvard.edu/

Genes (10):
- B3GALNT1 (beta-1,3-N-acetylgalactosaminyltransferase 1 (Globoside blood group))
- ENTPD7 (ectonucleoside triphosphate diphosphohydrolase 7)
- F7 (coagulation factor VII)
- GINM1 (glycosylated integral membrane protein 1)
- HLA-DPA1 (major histocompatibility complex, class II, DP alpha 1)
- IL20RB (interleukin 20 receptor subunit beta)
- MANSC1 (MANSC domain containing 1)
- MGAT4C (MGAT4 family member C)
- PCDH20 (protocadherin 20)
- PCDHA4 (protocadherin alpha 4)
